Gene list: Ketotifen
Species: Homo sapiens
Database: Harmonizome dataset CTD Gene-Chemical Interactions
Link: http://ctdbase.org/detail.go?type=chem&acc=D007665
Set type: chemical
Association: gene-chemical associations by manual literature curation
Measurement: association by literature curation

Genes (10):
IL6, NGF, SELE, ADRB2, IL1B, SLC22A2, TNF, ICAM1, VCAM1, FCER1G
